Disease: inherited neurodegenerative disorder
Species: Homo sapiens
Database: GenCC gene-disease validity submissions
Identifier: MONDO:0024237

Genes (4):
- KIF5A (kinesin family member 5A): definitive (autosomal dominant, ClinGen) PMID:10964943 PMID:18853458
- SLC5A6 (solute carrier family 5 member 6): moderate (autosomal recessive, Illumina) PMID:9516450 PMID:23104561
- NME3 (NME/NM23 nucleoside diphosphate kinase 3): limited (autosomal recessive, PanelApp Australia) PMID:30587587
- BORCS8 (BLOC-1 related complex subunit 8): limited (autosomal recessive, Ambry Genetics)
